Disease: X-linked Emery-Dreifuss muscular dystrophy 1
Species: Homo sapiens
Database: Alliance of Genome Resources disease annotations
Description: An Emery-Dreifuss muscular dystrophy that has material basis in an X-linked recessive mutation of EMD on chromosome Xq28.
Identifier: DOID:0070246
Synonyms: EDMD1; EMD1; Emery-Dreifuss muscular dystrophy 1; tardive muscular dystrophy, Dreifuss-Emery type, with contractures; X-linked scapuloperoneal syndrome
Parent terms: is a X-linked recessive disease; is a Emery-Dreifuss muscular dystrophy; is a Contracture
Evidence codes: IAGP association of genotype and phenotype

Associated genes (1):
- EMD (emerin): implicated, IAGP
